Organism: Homo sapiens
Source: miEAA, GO Annotations mature

microRNAs (4):
hsa-miR-143-3p, hsa-miR-27b-3p, hsa-miR-20a-5p, hsa-miR-17-5p

microRNA set: positive regulation of pulmonary blood vessel remodeling (GO:1905111)
